Neural crest-derived cell, Undefined
Homo sapiens, CellMarker 2.0

Papers: Modeling Human TBX5 Haploinsufficiency Predicts Regulatory Networks for Congenital Heart Disease. Developmental cell 2020 (PMID 33321106)
Tissue: Undefined
Condition: normal

Marker genes (2):
- MAFB (MAF bZIP transcription factor B): experiment (PMID 33321106)
- MSX1 (msh homeobox 1): experiment (PMID 33321106)
